Organism: Homo sapiens
Source: miEAA, NPInter mature

microRNAs (1):
hsa-miR-324-3p

microRNA set: TMEM8B
